Organism: Drosophila melanogaster
Source: Alliance of Genome Resources disease annotations
Evidence codes: IEA electronic annotation

Associated genes (1):
- Dbct (Dihydrolipoamide branched chain transacylase E2): implicated via orthology, IEA based on DBT (Hsa), Dbt (Mmu)

Disease: maple syrup urine disease type II
A maple syrup urine disease that has material basis in homozygous or compound heterozygous mutation in the DBT gene, which encodes a subunit of the branched-chain alpha-keto acid dehydrogenase complex (BCKDC), on chromosome 1p21.
Identifier: DOID:0061207
Synonyms: DBT-RELATED DISORDER; Intermediate Maple Syrup Urine Disease Type 2; Maple Syrup Urine Disease, Type 2; MSUD2
Parent terms: is a autosomal recessive disease; is a maple syrup urine disease
